# defense response to bacterium

Organism: Canis lupus familiaris
Source: Gene Ontology annotations
Aspect: biological process
Evidence codes: IBA biological aspect of ancestor; IEA electronic annotation; ISS sequence or structural similarity

Reactions triggered in response to the presence of a bacterium that act to protect the cell or organism.

Genes annotated directly (6):
- RAB1A (RAB1A, member RAS oncogene family): involved in, IEA; ISS
- GNLY (granulysin): involved in, IEA; IBA
- LOC119877130 (antimicrobial peptide NK-lysin-like): involved in, IEA; IBA
- NOS2 (nitric oxide synthase 2): involved in, IBA; IEA; ISS
- PRKCD (protein kinase C delta): involved in, IEA; ISS
- DEFB110 (defensin beta 110): involved in, IEA; IBA

Genes annotated directly: involved in, IEA (74):
- A0A8I3NEP4
- A0A8I3NXX5
- A0A8I3P4D6
- A0A8I3P7P1
- A0A8I3PE15
- A0A8I3PQV6
- A0A8I3RZU6
- A0A8I3S021
- A0A8I3S210
- A0A8I3S610
- A0A8I3S628
- A0A8I3S9K4
- AKIRIN2 (akirin 2)
- ANKRD17 (ankyrin repeat domain 17)
- ANXA3 (annexin A3)
- CAMP (cathelicidin antimicrobial peptide)
- CBD103 (beta-defensin 103)
- CBD131 (beta-defensin 43)
- CEBPB (CCAAT enhancer binding protein beta)
- CHGA (chromogranin A)
- COLEC12 (collectin subfamily member 12)
- CXCL13 (C-X-C motif chemokine ligand 13)
- DEFB105A (defensin, beta 105A)
- DEFB112 (defensin beta 112)
- DEFB113 (defensin beta 113)
- DEFB116 (defensin beta 116)
- DEFB118 (defensin beta 118)
- DEFB121 (defensin beta 121)
- DEFB122 (beta-defensin 122)
- DEFB123 (defensin, beta 123)
- DEFB124 (defensin beta 124)
- DEFB125 (defensin beta 125)
- DEFB128 (defensin beta 128)
- DEFB132 (defensin beta 132)
- DEFB135 (defensin beta 135)
- DEFB136 (defensin beta 136)
- DEFB4A (defensin, beta 4A)
- DHX15 (DEAH-box helicase 15)
- FCER1G (Fc epsilon receptor Ig)
- FCER2 (Fc epsilon receptor II)
- FPR2 (formyl peptide receptor 2)
- GBP1 (guanylate binding protein 1)
- H9GWQ9
- HAMP (hepcidin antimicrobial peptide)
- IKBKG (inhibitor of nuclear factor kappa B kinase regulatory subunit gamma)
- LCN2 (lipocalin 2)
- LEAP2 (liver enriched antimicrobial peptide 2)
- LOC119879418 (beta-defensin 107A-like)
- LOC480492 (lysozyme-like protein 6)
- LOC487083 (lysozyme-like protein 1)
- LPO (lactoperoxidase)
- LYG2 (lysozyme g2)
- LYZF2 (lysozyme C, milk isozyme-like)
- MAVS (mitochondrial antiviral signaling protein)
- MYD88 (MYD88 innate immune signal transduction adaptor)
- NR1H4 (nuclear receptor subfamily 1 group H member 4)
- OAS1 (2'-5'-oligoadenylate synthetase 1)
- OAS2 (2'-5'-oligoadenylate synthetase 2)
- OAS3 (2'-5'-oligoadenylate synthetase 3)
- PYCARD (PYD and CARD domain containing)
- RAB14 (RAB14, member RAS oncogene family)
- RIPK2 (receptor interacting serine/threonine kinase 2)
- RNF31 (ring finger protein 31)
- ROMO1 (reactive oxygen species modulator 1)
- S100A14 (S100 calcium binding protein A14)
- SLC11A1 (solute carrier family 11 member 1)
- SLC30A1 (solute carrier family 30 member 1)
- SLC9A9 (solute carrier family 9 member A9)
- STAB1 (stabilin 1)
- STAB2 (stabilin 2)
- SYK (spleen associated tyrosine kinase)
- TAB2 (TGF-beta activated kinase 1 (MAP3K7) binding protein 2)
- TLR4 (toll like receptor 4)
- ZNFX1 (zinc finger NFX1-type containing 1)

Genes annotated directly: involved in, IBA; IEA (12):
EPX, GSDMC, GSDMD, A0A8I3S2K6, NOD1, MPO, DEFB114, ISG15, DEFB109B, SPN, GSDMA, NOD2

Further genes annotated to more specific terms (92):
A0A8I3N4P7, A0A8I3N9D9, A0A8I3NGE8, A0A8I3NRC4, A0A8I3NV88, A0A8I3NWA6, A0A8I3P2N6, A0A8I3P2V1, A0A8I3PJN5, A0A8I3PS44, A0A8I3PWM3, A0A8I3Q0X8, A0A8I3RYT8, A0A8I3S3K3, A0A8I3S934, ADGRB1, AQP1, BPI, BPIFA1, BPIFC, CST11, CTSG, DAO, DEFB1, DEFB119,
DROSHA, F2, FAU, FGB, FGR, GALP, GPR15LG, H2BC15, H2BC21, H2BC26, H2BC3, HAVCR2, HMGB2, IGHM, IL12A, IL12B, IL17F, IL18, IL1B, IL23A, IL33, IL7R, JCHAIN, LALBA, LBP,
LOC102151692, LOC102157181, LOC119877882, LOC475395, LOC477072, LTF, LYG1, LYPD8, NFKBIZ, NLRP6, OPTN, P01874, P81709, PCYOX1L, PGLYRP1, PGLYRP2, PI3, PLA2G1B, PRKD1, PXDN, PXDNL, RARRES2, RASGRP4, RNASE12, RNASE13,
RNASE4, RNASE9, SERPINE1, SLC15A2, SLPI, SSC5D, TFEB, TLR2, TLR9, TNFRSF14, TREM1, UMOD, WFDC10A, WFDC13, WFDC2, WFDC3, WFDC5

Identifier: GO:0042742
Synonyms: defence response to bacteria; defence response to bacterium; defense response to bacteria
Parent terms: is a defense response; is a response to bacterium
Child terms with annotated genes: antibacterial humoral response (41); defense response to Gram-negative bacterium (42); defense response to Gram-positive bacterium (45); neutrophil-mediated killing of bacterium (5); antibacterial innate immune response (10)
